# osteogenesis imperfecta type 11

Organism: Homo sapiens
Source: Alliance of Genome Resources disease annotations
Evidence codes: IAGP association of genotype and phenotype

An osteogenesis imperfecta that has material basis in mutation in the FKBP10 gene on chromosome 17q21.

Associated genes (1):
- FKBP10 (FKBP prolyl isomerase 10): implicated, IAGP

Identifier: DOID:0110351
Synonyms: OI11; OI, type XI; osteogenesis imperfecta type XI
Parent terms: is a autosomal recessive disease; is a osteogenesis imperfecta
